Organism: Homo sapiens
Source: DisGeNET, curated associations
Class: Disease or Syndrome

Associated genes (5):
- GH1 (growth hormone 1): score 0.31; CTD; 1 papers
- CAT (catalase): score 0.30; CTD; 1 papers
- NOS2 (nitric oxide synthase 2): score 0.30; CTD; 1 papers
- SOD1 (superoxide dismutase 1): score 0.30; CTD; 1 papers
- SOD2 (superoxide dismutase 2): score 0.30; CTD; 1 papers

Disease: Gonadal Dysgenesis, 45,X
UMLS: C0242526
